Organism: Candida tropicalis MYA-3404
Source: Gene Ontology annotations
Aspect: molecular function
Evidence codes: IEA electronic annotation

Genes annotated directly (2):
- CTRG_05632: enables, IEA
- SRP101: enables, IEA

GO term: signal recognition particle binding
Binding to a signal recognition particle.
Identifier: GO:0005047
Parent terms: is a ribonucleoprotein complex binding
